# Hes7 (hes family bHLH transcription factor 7)

Organism: Mus musculus
Source: DoRothEA, low-confidence levels D and E
Confidence scale: A (highest, curated) to E (lowest, predicted from motifs or co-expression)

Confidence E, negative mode of regulation (215):
2310022B05Rik, 4930562C15Rik, 4931414P19Rik, 5031439G07Rik, Abcg5, Abi2, Acad8, Acot10, Acot9, Aldh1l1, Aopep, Arhgap27, Armh3, Atn1, Atoh1, Atp2a2, Bicra, Bnip3, C2cd2, Cacna1b, Cacul1, Capn1, Casp8, Cbr3, Ccdc24,
Ccdc57, Ccr10, Cd47, Cdc23, Cdv3, Celsr3, Cenpm, Cfap100, Cfap298, Chlsn, Chtop, Ciart, Cited2, Cldn3, Clip1, Cntnap1, Coro2a, Cpeb1, Crybb3, Cux1, Cyb561, Cyb5r3, Cyp39a1, Daglb, Dbn1,
Dhrs4, Dlc1, Dll4, Dnajc15, Dnmbp, Dnpep, Dpm2, Dusp4, Eif3c, Eogt, Ern2, Evi5l, Exog, Eya2, Fam120c, Fam184b, Fasn, Fbxw5, Fgd1, Frmd8, Galnt12, Galnt13, Gip, Gjc1, Gldn,
Gmfg, Gpi1, Gprc5c, Grap2, Grk4, Gtf3a, Gypa, Hgh1, Hmgcl, Ifit3, Ifit3b, Il16, Il31, Ino80c, Inpp5b, Irf4, Itga7, Jakmip1, Jmjd1c, Jmy, Katna1, Kcnk4, Kif26a, Klk12, Krtap13-1,
L3mbtl1, Larp6, Lman2l, Lmo7, Lpar2, Lrrc23, Lsg1, Macroh2a1, Map7d2, Mapk3, Mapk8, Mars1, Mei1, Mfap3l, Mfn1, Mgat4b, Mgst2, Mkrn1, Mras, Ms4a5, Mtmr7, Muc6, Myh7b, Myocd, Myrip,
Ncbp1, Ngly1, Nid1, Nop14, Nt5c, Olfm1, Or1f19, Or6c1, Or6c1b, P3h2, Parvb, Pccb, Pex3, Pggt1b, Phlpp2, Pif1, Pik3r4, Pip5k1c, Pkib, Pla2g10, Plet1, Plin3, Pnma3, Pnma5, Polr3h,
Pomt1, Ppp1ca, Ppp1r16a, Prdm15, Prr7, Prss50, Prtn3, Prune1, Prune2, Ptcd3, Rab8a, Rasl12, Rbbp7, Rbm3, Rgs9, Rhbdf2, Rhobtb3, Rhod, Rnf216, Rpe, Rpgrip1, Rpl29, Sds, Selenoo, Senp1,
Sgk2, Siah1a, Siah1b, Sirt2, Slc16a3, Slc17a5, Slc1a5, Slc2a7, Slc30a3, Slc41a3, Slfn14, Sp9, Stmn1, Strc, Sugp2, Suox, Surf6, Syngap1, Sytl3, Tfr2, Ticam1, Tle5, Tm9sf3, Top3a, Trap1,
Trappc11, Trappc9, Ttll12, Usp11, Usp36, Usp46, Uts2, Vars2, Wdr19, Zdhhc8, Zfp341, Zfyve21, Zmym6, Znrf2, Zp3
